Organism: Mus musculus
Source: miEAA, NPInter mature

microRNAs (1):
- mmu-miR-6240

microRNA set: Nfe2l2
